PMC8558440-Table 3.XLSX-poly A RNA down-Unnamed 3
Homo sapiens, Enrichr library Rummagene signatures

Study: PMC8558440
Set type: gene sets mined from supplementary tables of open-access papers
Resource: https://rummagene.com/

Labelled down (131):
- PRRG2 (proline rich and Gla domain 2)
- GPX2 (glutathione peroxidase 2)
- PCDH1 (protocadherin 1)
- IL11RA (interleukin 11 receptor subunit alpha)
- APOBEC3H (apolipoprotein B mRNA editing enzyme catalytic subunit 3H)
- APOBEC3D (apolipoprotein B mRNA editing enzyme catalytic subunit 3D)
- ANKEF1 (ankyrin repeat and EF-hand domain containing 1)
- ADRA2C (adrenoceptor alpha 2C)
- KRT86 (keratin 86)
- SIK1 (salt inducible kinase 1)
- FOXL1 (forkhead box L1)
- CCDC126 (coiled-coil domain containing 126)
- SGK3 (serum/glucocorticoid regulated kinase family member 3)
- ARTN (artemin)
- PIGF (phosphatidylinositol glycan anchor biosynthesis class F)
- ALDH3B1 (aldehyde dehydrogenase 3 family member B1)
- DIO2 (iodothyronine deiodinase 2)
- UBE2U (ubiquitin conjugating enzyme E2 U)
- PTCH2 (patched 2)
- DNAJC22 (DnaJ heat shock protein family (Hsp40) member C22)
- MAML2 (mastermind like transcriptional coactivator 2)
- SMAD7 (SMAD family member 7)
- PCDHGB2 (protocadherin gamma subfamily B, 2)
- PLAC8 (placenta associated 8)
- OSBPL3 (oxysterol binding protein like 3)
- AK1 (adenylate kinase 1)
- MX1 (MX dynamin like GTPase 1)
- JDP2 (Jun dimerization protein 2)
- C8orf44-SGK3 (C8orf44-SGK3 readthrough)
- NKX1-2 (NK1 homeobox 2)
- SLC43A1 (solute carrier family 43 member 1)
- GNG2 (G protein subunit gamma 2)
- LAMB3 (laminin subunit beta 3)
- GRHL2 (grainyhead like transcription factor 2)
- ABCG1 (ATP binding cassette subfamily G member 1)
- HDAC9 (histone deacetylase 9)
- SMDT1 (single-pass membrane protein with aspartate rich tail 1)
- COL10A1 (collagen type X alpha 1 chain)
- DHRS3 (dehydrogenase/reductase 3)
- ELF5 (E74 like ETS transcription factor 5)
- TRAF1 (TNF receptor associated factor 1)
- ITGB6 (integrin subunit beta 6)
- LHX4 (LIM homeobox 4)
- SLC44A1 (solute carrier family 44 member 1)
- PDE8B (phosphodiesterase 8B)
- SOWAHD (sosondowah ankyrin repeat domain family member D)
- COL1A2 (collagen type I alpha 2 chain)
- TSC22D3 (TSC22 domain family member 3)
- SPDYE4 (speedy/RINGO cell cycle regulator family member E4)
- AKAP5 (A-kinase anchoring protein 5)
- ZBED6 (zinc finger BED-type containing 6)
- RHOBTB3 (Rho related BTB domain containing 3)
- ASNS (asparagine synthetase (glutamine-hydrolyzing))
- PHGDH (phosphoglycerate dehydrogenase)
- VSIR (V-set immunoregulatory receptor)
- HBD (hemoglobin subunit delta)
- APOBEC3F (apolipoprotein B mRNA editing enzyme catalytic subunit 3F)
- CREB3L1 (cAMP responsive element binding protein 3 like 1)
- POLR1F (RNA polymerase I subunit F)
- SLC16A8 (solute carrier family 16 member 8)
- SLC1A4 (solute carrier family 1 member 4)
- BOLA2B (bolA family member 2B)
- MOSPD3 (motile sperm domain containing 3)
- TGFB2 (transforming growth factor beta 2)
- UGCG (UDP-glucose ceramide glucosyltransferase)
- CNTNAP3C (contactin associated protein family member 3C)
- PDE4D (phosphodiesterase 4D)
- CAV1 (caveolin 1)
- MAP2 (microtubule associated protein 2)
- MYH11 (myosin heavy chain 11)
- TPRG1 (tumor protein p63 regulated 1)
- HOXC6 (homeobox C6)
- APOBEC3G (apolipoprotein B mRNA editing enzyme catalytic subunit 3G)
- NOX3 (NADPH oxidase 3)
- C1QL1 (complement C1q like 1)
- UNC5B (unc-5 netrin receptor B)
- COL3A1 (collagen type III alpha 1 chain)
- CYP2W1 (cytochrome P450 family 2 subfamily W member 1)
- HBB (hemoglobin subunit beta)
- PRRG1 (proline rich and Gla domain 1)
- EGR4 (early growth response 4)
- ASIC3 (acid sensing ion channel subunit 3)
- BOLA2 (bolA family member 2)
- B3GNT8 (UDP-GlcNAc:betaGal beta-1,3-N-acetylglucosaminyltransferase 8)
- APOBEC3B (apolipoprotein B mRNA editing enzyme catalytic subunit 3B)
- VXN (vexin)
- CCT6B (chaperonin containing TCP1 subunit 6B)
- SEMA3D (semaphorin 3D)
- KRT81 (keratin 81)
- GPCPD1 (glycerophosphocholine phosphodiesterase 1)
- GDF15 (growth differentiation factor 15)
- ACTA2 (actin alpha 2, smooth muscle)
- CPT1A (carnitine palmitoyltransferase 1A)
- TPD52L1 (TPD52 like 1)
- LAPTM5 (lysosomal protein transmembrane 5)
- FAM217B (family with sequence similarity 217 member B)
- IMMP2L (inner mitochondrial membrane peptidase subunit 2)
- SNAI2 (snail family transcriptional repressor 2)
- F2RL2 (coagulation factor II thrombin receptor like 2)
- RNF157 (ring finger protein 157)
- LTBP1 (latent transforming growth factor beta binding protein 1)
- SMAD6 (SMAD family member 6)
- EHF (ETS homologous factor)
- CEND1 (cell cycle exit and neuronal differentiation 1)
- SMARCD3 (SWI/SNF related BAF chromatin remodeling complex subunit D3)
- CNTNAP3B (contactin associated protein family member 3B)
- ING3 (inhibitor of growth family member 3)
- CNTNAP3 (contactin associated protein family member 3)
- TXNDC5 (thioredoxin domain containing 5)
- SHH (sonic hedgehog signaling molecule)
- ASIP (agouti signaling protein)
- TOX2 (TOX high mobility group box family member 2)
- ZMAT1 (zinc finger matrin-type 1)
- CD70 (CD70 molecule)
- STARD9 (StAR related lipid transfer domain containing 9)
- TNFSF8 (TNF superfamily member 8)
- CDA (cytidine deaminase)
- MRPS28 (mitochondrial ribosomal protein S28)
- ROR1 (ROR family WNT receptor 1)
- GDF3 (growth differentiation factor 3)
- CFAP184 (cilia and flagella associated protein 184)
- SHROOM3 (shroom family member 3)
- SYT8 (synaptotagmin 8)
- PFN4 (profilin family member 4)
- HECW1 (HECT, C2 and WW domain containing E3 ubiquitin protein ligase 1)
- ANO1 (anoctamin 1)
- KAZALD1 (Kazal type serine peptidase inhibitor domain 1)
- CTLA4 (cytotoxic T-lymphocyte associated protein 4)
- MX2 (MX dynamin like GTPase 2)
- DUOX1 (dual oxidase 1)
- SSTR5 (somatostatin receptor 5)
